# positive regulation of hydrogen sulfide biosynthetic process

Organism: Mus musculus
Source: Gene Ontology annotations
Aspect: biological process
Evidence codes: ISO sequence orthology

Any process that activates or increases the frequency, rate or extent of hydrogen sulfide biosynthetic process.

Genes annotated directly (1):
- Sp1 (trans-acting transcription factor 1): involved in, ISO

Identifier: GO:1904828
Synonyms: positive regulation of hydrogen sulfide anabolism; positive regulation of hydrogen sulfide biosynthesis; positive regulation of hydrogen sulfide formation; positive regulation of hydrogen sulfide synthesis; positive regulation of hydrogen sulphide biosynthesis; positive regulation of hydrogen sulphide biosynthetic process
Parent terms: is a positive regulation of biosynthetic process; is a regulation of hydrogen sulfide biosynthetic process
Regulates: positively regulates hydrogen sulfide biosynthetic process
